Set: N glycan biosynthesis
Species: Homo sapiens
Database: Harmonizome dataset WikiPathways Pathways 2024
Link: https://www.wikipathways.org/pathways/WP5153.html
Set type: pathway
Association: protein-pathway associations from curated pathways
Measurement: association by literature curation

Genes (57):
- ALG1 (ALG1 chitobiosyldiphosphodolichol beta-mannosyltransferase)
- ALG10 (ALG10 alpha-1,2-glucosyltransferase)
- ALG10B (ALG10 alpha-1,2-glucosyltransferase B)
- ALG11 (ALG11 alpha-1,2-mannosyltransferase)
- ALG12 (ALG12 alpha-1,6-mannosyltransferase)
- ALG13 (ALG13 UDP-N-acetylglucosaminyltransferase subunit)
- ALG14 (ALG14 UDP-N-acetylglucosaminyltransferase subunit)
- ALG2 (ALG2 alpha-1,3/1,6-mannosyltransferase)
- ALG3 (ALG3 alpha-1,3- mannosyltransferase)
- ALG5 (ALG5 dolichyl-phosphate beta-glucosyltransferase)
- ALG6 (ALG6 alpha-1,3-glucosyltransferase)
- ALG8 (ALG8 alpha-1,3-glucosyltransferase)
- ALG9 (ALG9 alpha-1,2-mannosyltransferase)
- B4GALT1 (beta-1,4-galactosyltransferase 1)
- B4GALT2 (beta-1,4-galactosyltransferase 2)
- B4GALT3 (beta-1,4-galactosyltransferase 3)
- DAD1 (defender against cell death 1)
- DDOST (dolichyl-diphosphooligosaccharide--protein glycosyltransferase non-catalytic subunit)
- DOLK (dolichol kinase)
- DOLPP1 (dolichyldiphosphatase 1)
- DPAGT1 (dolichyl-phosphate N-acetylglucosaminephosphotransferase 1)
- DPM1 (dolichyl-phosphate mannosyltransferase subunit 1, catalytic)
- DPM2 (dolichyl-phosphate mannosyltransferase subunit 2, regulatory)
- DPM3 (dolichyl-phosphate mannosyltransferase subunit 3, regulatory)
- FUT8 (fucosyltransferase 8)
- GANAB (glucosidase II alpha subunit)
- GMPPA (GDP-mannose pyrophosphorylase A)
- GMPPB (GDP-mannose pyrophosphorylase B)
- GPI (glucose-6-phosphate isomerase)
- MAN1A1 (mannosidase alpha class 1A member 1)
- MAN1A2 (mannosidase alpha class 1A member 2)
- MAN1B1 (mannosidase alpha class 1B member 1)
- MAN1C1 (mannosidase alpha class 1C member 1)
- MAN2A1 (mannosidase alpha class 2A member 1)
- MAN2A2 (mannosidase alpha class 2A member 2)
- MGAT1 (alpha-1,3-mannosyl-glycoprotein 2-beta-N-acetylglucosaminyltransferase)
- MGAT2 (alpha-1,6-mannosyl-glycoprotein 2-beta-N-acetylglucosaminyltransferase)
- MGAT3 (beta-1,4-mannosyl-glycoprotein 4-beta-N-acetylglucosaminyltransferase)
- MGAT4A (alpha-1,3-mannosyl-glycoprotein 4-beta-N-acetylglucosaminyltransferase A)
- MGAT4B (alpha-1,3-mannosyl-glycoprotein 4-beta-N-acetylglucosaminyltransferase B)
- MGAT4C (MGAT4 family member C)
- MGAT4D (MGAT4 family member D)
- MGAT5 (alpha-1,6-mannosylglycoprotein 6-beta-N-acetylglucosaminyltransferase)
- MGAT5B (alpha-1,6-mannosylglycoprotein 6-beta-N-acetylglucosaminyltransferase B)
- MOGS (mannosyl-oligosaccharide glucosidase)
- MPDU1 (mannose-P-dolichol utilization defect 1)
- MPI (mannose phosphate isomerase)
- PMM2 (phosphomannomutase 2)
- RFT1 (RFT1 glycolipid translocator homolog)
- RPN1 (ribophorin I)
- RPN2 (ribophorin II)
- SRD5A3 (steroid 5 alpha-reductase 3)
- ST6GAL1 (ST6 beta-galactoside alpha-2,6-sialyltransferase 1)
- ST6GAL2 (ST6 beta-galactoside alpha-2,6-sialyltransferase 2)
- STT3A (STT3 oligosaccharyltransferase complex catalytic subunit A)
- STT3B (STT3 oligosaccharyltransferase complex catalytic subunit B)
- TUSC3 (tumor suppressor candidate 3)
